Gene list: PMC6187090-mmc1.xlsx-TP53_negative-Symbol_TP53
Species: Homo sapiens
Database: Harmonizome dataset Rummagene Transcription Factor Associations 2026
Study: PMC6187090
Set type: transcription factor
Association: gene-transcription factor associations from automated text-mining of biomedical literature
Measurement: association by text-mining

Genes (54):
ADIPOR2, B4GALNT3, CCDC77, CCSER1, CDKN2A, CDKN2B, DMRTA1, DYNC2I1, ELAVL2, ERC1, ESYT2, FBXL14, FOCAD, HACD4, IFNA1, IFNA10, IFNA13, IFNA14, IFNA16, IFNA17, IFNA2, IFNA21, IFNA4, IFNA5, IFNA6,
IFNA7, IFNA8, IFNB1, IFNE, IFNW1, IKZF3, IQSEC3, IZUMO3, KDM5A, KLHL9, MLLT3, MTAP, NCAPG2, NINJ2, PDE4D, PTPRB, PTPRN2, PTPRR, RAD52, RUNX1, SLC24A2, SLC6A12, SLC6A13, TUSC1, VIPR2,
WNK1, WNT5B, WWOX, ZPBP2
